# protein desuccinylation

Organism: Homo sapiens
Source: Gene Ontology annotations
Aspect: biological process
Evidence codes: IDA direct assay

The removal of a succinyl group (CO-CH2-CH2-CO) from a residue in a peptide or protein.

Genes annotated directly (1):
- SIRT5 (sirtuin 5): involved in, IDA PMID:24140062; IDA PMID:24703693; IDA PMID:29180469

Identifier: GO:0036048
Parent terms: is a protein deacylation
Child terms with annotated genes: peptidyl-lysine desuccinylation (1)
